# pilomatrixoma

Organism: Homo sapiens
Source: Rat Genome Database disease ontology annotations
Evidence codes: EXP inferred from experiment; IAGP association of genotype and phenotype

A tumor composed of cells resembling those of the hair matrix, which undergo 'mummification' and may calcify. It is a relatively uncommon tumor, which may occur at any age from infancy. The majority of patients are under 20, and females are affected more than males. The lesion is usually a solitary deep dermal or subcutaneous tumor 3-30 mm in diameter, situated in the head, neck, or upper extremity. (From Rook et al., Textbook of Dermatology, 4th ed, p2401)

Genes annotated directly (10):
- CREBBP (CREB binding lysine acetyltransferase): IAGP from ClinVar PMID:25741868
- MUTYH (mutY DNA glycosylase): IAGP from ClinVar PMID:15236166; IAGP from ClinVar PMID:17207658
- MSH2 (mutS homolog 2): IAGP from ClinVar PMID:25741868
- CTNNA1 (catenin alpha 1): IAGP from ClinVar PMID:25741868
- COL6A3 (collagen type VI alpha 3 chain): IAGP from ClinVar PMID:20301676
- LOC126806659: IAGP from ClinVar PMID:23033978
- CTNNB1 (catenin beta 1): EXP from CTD; IAGP from OMIM; IAGP from ClinVar PMID:10213482; 5 more
- OVOL1 (ovo like transcriptional repressor 1): EXP from CTD PMID:26873447
- OVOL2 (ovo like zinc finger 2): EXP from CTD PMID:26873447
- BAP1 (BRCA1 associated deubiquitinase 1): IAGP from ClinVar PMID:25741868

Identifier: DOID:5374
Synonyms: benign pilomatricoma; benign pilomatrixoma; Calcifying Epithelioma of Malherbe; Epithelioma Calcificans Of Malherbe; Malherbe calcifying epithelioma; pilomatricoma
Parent terms: is a hair follicle neoplasm; is a Basal Cell Neoplasms
